# lncRNA-NUTF2P3-001

Organism: Homo sapiens
Source: LncTarD

Positively regulated targets (1):
- KRAS (KRas proto-oncogene, GTPase): Pancreatic cancer, ceRNA(miR-3923), tumorigenesis(+); PMID 26755660
